GTEx Breast 20-29 vs 70-79
Homo sapiens, Enrichr library GTEx Aging Signatures 2021

Set type: genes differentially expressed between older and younger samples
Resource: https://gtexportal.org/

Up-regulated or higher (250):
AADAC, ABCB11, ABCB5, ADAMTS18, ADAMTS4, ADCY8, ADGRG4, AHSP, ALAS2, ALDH7A1P2, ALX1, ANGPTL5, APOBEC3A, AQP7P2, ARHGAP44-AS1, ATF3, BHLHE40, BRS3, BTNL9, C11orf96, C2CD4B, C3orf86P, C6, CA1, CACNA2D3-AS1,
CADM2, CAV3, CCDC178, CCL2, CCL24, CCL3, CCN1, CCRL2, CD300LG, CD36, CD70, CDH10, CDH8, CDKN2A, CEACAM3, CETP, CFAP299, CH25H, CLDN14, CNTNAP3C, COLEC11, CRHBP, CRHR2, CXCL10, CXCL11,
CXCL8, CYCSP23, CYP19A1, CYP3A7, CYP4A11, DEFA3, DEFA4, DOCK4-AS1, DPRX, EGR1, EIF3EP4, EYA4, FABP4, FAM180B, FCF1P5, FFAR2, FFAR3, FGF23, FGG, FIGLA, FOS, FOSB, FOXO6-AS1, GABRA2, GADL1,
GAPLINC, GBP7, GDF15, GEM, GJB6, GLYAT, GRM7, GSTT3P, GYPA, GZMB, GZMH, H1-4, H19, H4C2, H4C5, HAS1, HBA1, HBA2, HBB, HBD, HBEGF, HBG1, HBG2, HBM, HBQ1,
HCG22, HEMGN, HHATL, HIF1A-AS3, HLA-DRB5, HMGB1P39, HOXD11, HSD17B13, HSD52, IFIT1B, IFNG, IL1A, IL40, IL6, ISL1, ITLN1, JUN, JUNB, KCNJ15, KCTD16, KIF25, KIF25-AS1, KIR2DL3, KIR3DX1, KLF1,
KLF2, KRTAP13-4, LHCGR, LINC00102, LINC00906, LINC01013, LINC01133, LINC01142, LINC01781, LINC02126, LINC02232, LINC02237, LINC02388, LINC02511, LMO3, LOC100421091, LOC101926892, LOC101927392, LOC101928008, LOC101928371, LOC101928879, LOC101928896, LOC102724428, LOC105375166, LOC107984761,
LOC284379, LOC286178, LRRC77P, LRRTM3, LY9, MGAT4C, MMP8, MS4A3, MTDHP3, MTHFD2P1, MYOC, NOX4, NPFFR2, NPHP3-AS1, NR4A1, NR4A1AS, NR4A2, NR4A3, NSRP1P1, NXF3, OR9Q1, OSM, PBX1-AS1, PCDH10, PF4,
PI16, PITX1, PLAC4, PLIN2, PLS3-AS1, PM20D1, PNLIPRP3, POU3F4, PPBP, PPIAP51, PPP1R15A, PRH2, PROK2, PROKR1, PRTN3, PSG4, PTCHD4, PTGS2, PURPL, PYHIN1, RBP7, RGS16, RGS8, RN7SKP161, RN7SKP56,
RN7SL124P, RN7SL749P, RND1, RNF122, RNU4ATAC, RNU5E-1, RNU6-593P, RPA4, RPL13AP12, RPL7AP22, RPL7AP42, RPS15AP30, RPS26P21, RPSAP36, RTL1, RYR3-DT, SCN4A, SELE, SERPINB10, SERPINB2, SERPINE1, SERTM1, SFTA1P, SHISA3, SLC13A5,
SLC2A3, SLC4A1, SNX2P1, SOCS3, SPATA8, SPRY1, STC1, SUMO4, SYCP1, TBC1D3L, TBXT, TCIM, TERLR1, TFPI2, THBS4, TNMD, TNNT3, TRDN, TREM1, UGT2B4, XAGE3, YWHAH-AS1, ZFP36, ZFP57, ZNF295-AS1

Down-regulated or lower (250):
A1CF, ABCA12, ABCC11, ABCC12, ADAMTS19, AGR2, ALDH3B2, ANKRD34B, ANXA13, APCDD1L, AQP5, AQP5-AS1, AQP6, ARHGEF38, ASNSP3, ATP13A4, ATP6V0A4, B3GALT5, B3GAT1-DT, B4GALNT2, BARX2, BHLHA15, BICDL2, BIK, BNIP3P33,
BSND, BSPRY, BTN1A1, C1orf210, C4BPA, C9orf152, C9orf163, CA6, CAMSAP3, CAPN13, CATSPERB, CBLC, CCR2, CD164L2, CD1E, CD24, CDH1, CEACAM5, CEACAM7, CELA3A, CELA3B, CES3, CGN, CIR1P2, CLCA4,
CLDN3, CLDN4, CLDN8, CLIC6, CLPS, CLPSL1, COL2A1, CRB3, CSN2, CSN3, CTRB2, CWH43, CXCL13, CYP24A1, DLK1, DLX2, DNAJC22, DPP10, EDN3, EEF1DP5, EHF, ELAPOR1, ELF5, EPCAM, EPHA10,
EPS8L3, ESRP1, ESRP2, FABP1, FAM3B, FDCSP, FIBCD1, FLJ20712, FOXA1, FOXI1, FUT3, FUT6, FXYD3, FYB2, GABRP, GCG, GGT6, GJB1, GLOD5, GLYATL1B, GLYATL1P1, GP2, GP5, GPR39, GPRIN2,
GRAMD2A, GRHL2, GUCA2A, HAPLN4, HEPACAM2, HES2, HGD, HOOK1, HSD17B2, IGSF9, IHH, IL22RA2, ILDR1, IQANK1, IRX4, ITGB6, ITIH6, KDF1, KLK11, KLK13, KLK3, KLK8, KRT20, LAD1, LCN8,
LINC00160, LINC00244, LINC00939, LINC01123, LINC01134, LINC01152, LINC01167, LINC01235, LINC01806, LINC01814, LINC02516, LINC02532, LINC02894, LINGO4, LOC100128770, LOC100131939, LOC100132874, LOC100418723, LOC100422687, LOC100887072, LOC102724594, LOC285097, LOC93429, LRP2, LRRC26,
LYPD8, MGAM2, MIRLET7A1HG, MMP3, MOGAT2, MRGPRX2, MUC2, MUC4, MUC5B, MUC6, MYBPC1, NLRP2, ODAM, OVOL2, PHGR1, PI15, PI3, PIANP, PIGR, PIK3C2G, PIP, PKP3, PLEKHS1, PNLIP, PNLIPRP1,
PNLIPRP2, PPP1R14D, PROM1, PRR15, PRR15L, PRSS8, PYY, QRFPR, RAB17, RAB19, RAB25, RAB27B, RASEF, RASSF6, RBBP8NL, REG1A, REG1B, RMST, RN7SL176P, RORC, RPL13P8, RPL9P2, RPSAP72, SACK1E, SACK1F,
SACK1H, SAPCD2, SCIRT, SEMG1, SERINC2, SERPINA10, SERPINA3, SERPINA9, SGPP2, SIGLEC15, SIK1, SLC13A2, SLC26A3, SLC28A3, SLC34A2, SLC6A14, SLC9A2, SMIM22, SMIM24, SNORC, SOX11, SOX9-AS1, SP6, SPDEF, SPINK1,
SPINT1, SPINT1-AS1, SPMIP3, SRD5A2, SULT1C5P, SYTL5, TARDBPP2, TBC1D3D, TEDC2-AS1, TFCP2L1, TFDP3, TJP3, TMC5, TMEM125, TMEM61, TMPRSS2, TNFSF11, TRPV6, TUSC8, UGT2B15, UGT2B17, USH1C, USP43, WWC1, ZG16
